Organism: Homo sapiens
Source: Harmonizome dataset KEA Substrates of Kinases
Set type: kinase
Association: substrate-kinase associations from low-throughput or high-throughput phosphoproteomics data
Measurement: association by data aggregation

Genes (251):
AAK1, ABCB9, ABL1, ADCY6, ADD2, ADRB2, AFAP1, AFF4, AHNAK, AIMP1, AKAP1, ANAPC1, ANK2, APLP2, APP, AR, ARID1A, ATF2, ATN1, ATXN7, BACH1, BAD, BCL2, BCL2L1, BCL2L11,
BCLAF1, BLM, BMAL1, BMF, BPTF, BSN, BUB3, CACNB4, CALD1, CASKIN1, CAST, CCNT2, CDC23, CDC25B, CDC25C, CDC27, CDC42, CDK12, CDK13, CDK16, CDKN1A, CDT1, CEBPB, CEBPE, CEP43,
CHEK2, CHRM2, CIC, CLASP1, CNOT4, COIL, CTBP1, CTNNA2, CTNNB1, CTNND2, CUL3, DAB1, DCLK1, DCX, DEAF1, DES, DIABLO, DLGAP2, DNM1, DPYSL2, DUSP8, DYNC1LI2, EEF1A2, EEF2, EEF2K,
EHBP1, EIF4ENIF1, EIF4G1, ELF2, ELK3, EPS8L2, ERBIN, ESR1, ESRRA, EWSR1, FAS, FBXO38, FLII, FOXO4, FUBP1, FZR1, GJA1, GOLGA2, GYS1, H2AX, H3-3B, HDAC6, HDGF, HNRNPF, HNRNPH2,
HNRNPK, HSF1, IKBKG, IRF2BPL, IRF3, IRS1, IRS2, ISL2, ITCH, ITSN1, JDP2, JKAMP, JUN, JUNB, JUND, KCNMA1, KDM5C, KLF16, KRT8, LAT, LEF1, LIMD1, LMNA, LRRFIP1, MAD1L1,
MAFB, MAP1B, MAP1S, MAP2K4, MAP2K7, MAP3K11, MAP4, MAP4K4, MAPK1, MAPK3, MAPK8IP1, MAPK8IP3, MAPKAPK2, MAPKAPK5, MAPT, MARCKSL1, MATK, MCL1, MEF2A, MEF2D, MICALL1, MKNK2, MYC, NASP, NCOA3,
NDEL1, NEFM, NF1, NFATC1, NFATC2, NFATC4, NFIA, NFIB, NFIC, NMT1, NOP2, NPM1, NR3C1, NR4A1, NSUN5, NUP214, PAK5, PAK6, PAX2, PCDH1, PHC3, PLA2G4A, PLEC, POFUT4, POGZ,
PPARG, PPM1J, PPP1R1B, PRDM2, PRICKLE3, PRKDC, PRRC2A, PSMD4, PTTG1, PXN, RAD18, RAP1GAP, RARA, RASSF1, RBM15, RBMX, REST, RET, RNMT, RPS6KA3, RPS6KB1, RREB1, RTN4, RXRA, S100A11,
SCML2, SEPTIN5, SF3B1, SFN, SHC1, SIRT1, SLC41A3, SMAD2, SMAD4, SMARCC2, SNN, SNRNP70, SOX11, SP1, SPAST, SRC, SREBF1, SRRM2, SRRT, SSBP4, STAT1, STAT3, STAT5B, STAT6, STK4,
STMN1, STMN2, SUGP2, SYMPK, SYN1, TAF3, TLK2, TMEM245, TNFRSF1B, TOPORS, TP53, TP53BP1, TP73, TPD52L2, TPPP, TRAF6, TWIST1, UBR1, UIMC1, YWHAB, YWHAH, YWHAZ, ZC3HAV1, ZEB1, ZMYM2,
ZNF516

Gene set: MAPK8
mitogen-activated protein kinase 8. The protein encoded by this gene is a member of the MAP kinase family. MAP kinases act as an integration point for multiple biochemical signals, and are involved in a wide variety of cellular processes such as proliferation, differentiation, transcription regulation and development. This kinase is activated by various cell stimuli, and targets specific transcription factors, and thus mediates immediate-early gene expression in response to cell stimuli. The activation of this kinase by tumor-necrosis factor alpha (TNF-alpha) is found to be required for TNF-alpha induced apoptosis. This kinase is also involved in UV radiation induced apoptosis, which is thought to be related to cytochrom c-mediated cell death pathway. Studies of the mouse counterpart of this gene suggested that this kinase play a key role in T cell proliferation, apoptosis and differentiation. Five alternatively spliced transcript variants encoding distinct isoforms have been reported. [provided by RefSeq, Jun 2013] (NCBI Entrez Gene Database, 5599)
Link: http://www.ncbi.nlm.nih.gov/gene/5599
